Organism: Mus musculus
Source: Gene Ontology annotations
Aspect: biological process
Evidence codes: IEA electronic annotation; ISO sequence orthology; ISS sequence or structural similarity

Genes annotated directly (2):
- Oxt (oxytocin): involved in, ISO
- Oxtr (oxytocin receptor): involved in, ISS; IEA; ISO

GO term: fetal process involved in parturition
A reproductive process occurring in the fetus that results in birth.
Identifier: GO:0060138
Parent terms: is a multicellular organismal reproductive process; part of parturition; part of embryo development ending in birth or egg hatching
